Disease: Alopecia Areata
Species: Homo sapiens
Database: DisGeNET, all sources
UMLS: C0002171
Class: Disease or Syndrome

Score 0.3 or more (10):
- IL2RA (interleukin 2 receptor subunit alpha)
- CTLA4 (cytotoxic T-lymphocyte associated protein 4)
- STX17 (syntaxin 17)
- IKZF4 (IKAROS family zinc finger 4)
- CXCR3 (C-X-C motif chemokine receptor 3)
- CXCL10 (C-X-C motif chemokine ligand 10)
- CXCL9 (C-X-C motif chemokine ligand 9)
- PRDX5 (peroxiredoxin 5)
- ULBP3 (UL16 binding protein 3)
- RAET1L (retinoic acid early transcript 1L)

Score 0.1 to 0.3 (23):
- PTPN22 (protein tyrosine phosphatase non-receptor type 22)
- ERBB3 (erb-b2 receptor tyrosine kinase 3)
- IL13 (interleukin 13)
- LPP (LIM domain containing preferred translocation partner in lipoma)
- ATXN2 (ataxin 2)
- TGM3 (transglutaminase 3)
- TRPS1 (transcriptional repressor GATA binding 1)
- KDM5C (lysine demethylase 5C)
- TSBP1 (testis expressed basic protein 1)
- CLEC16A (C-type lectin domain containing 16A)
- PADI3 (peptidyl arginine deiminase 3)
- ACOXL (acyl-CoA oxidase like)
- HR (HR lysine demethylase and nuclear receptor corepressor)
- MAGI3 (membrane associated guanylate kinase, WW and PDZ domain containing 3)
- MALRD1 (MAM and LDL receptor class A domain containing 1)
- RAET1M (retinoic acid early transcript 1M (pseudogene))
- SLC16A12 (solute carrier family 16 member 12)
- MIR924HG (MIR924 host gene)
- IFNG-AS1 (IFNG regulatory antisense RNA 1)
- LINC01254 (long independently transcribed non-coding RNA 1254)
- TH2LCRR (T helper type 2 locus control region associated RNA)
- PTCSC2 (papillary thyroid carcinoma susceptibility candidate 2)
- TSBP1-AS1 (TSBP1 and BTNL2 antisense RNA 1)

Score below 0.1, mostly text-mined (81):
AIRE, IFNG, IL1A, IL1B, HLA-DRB1, IL1RN, IL17A, TNF, FAS, VDR, CRP, FLG, ICAM1, IL4, IL18, MIF, NOTCH4, KLRK1, HT, VAMAS6, KLRC4-KLRK1, ABO, ALB, FASLG, CD40,
CP, CRH, ACE, FCGR1A, FCGR1BP, GATA3, CXCL1, CXCL2, GZMB, HLA-C, HLA-DQB1, HLA-G, HSPA1B, IL16, JAK1, MC2R, CD200, MTHFR, MX1, NFE2L2, NOS3, PDC, PRL, RBP1, CCL2,
SOAT1, SPP1, STAT1, TAP1, TRBV20OR9-2, TGFB1, TH, TLR1, TNNI3, TRAF1, SOCS3, MCRS1, STAMBP, PSIP1, DKK1, ICOSLG, IL36RN, CD274, FOXP3, TLR7, IL23A, TLR9, ATOD1, PDCD1LG2, MED25,
MCHR2, FCRL3, IL23R, AFG2A, LINC01193, MIR30B
